# B cells, Cystic adenomatoid

Organism: Homo sapiens
Source: singleCellBase
Tissue: Cystic adenomatoid

Markers, PMID 32979365 (4):
CD19, CD79A, CD79B, MS4A1

Papers: Single-cell transcriptome profiling reveals the mechanism of abnormal proliferation of epithelial cells in congenital cystic adenomatoid malformation
